Bacterial Dihydropteroate synthetase (Bact folP)
Therapeutic Target Database, successful target

Gene: Bact folP
Synonyms: folP; H2Pte synthase; Dihydropteroate synthase; Dihydropteroate pyrophosphorylase; DHPS
Class: Alkyl aryl transferase
EC number: EC 2.5.1.15
Function: Dhps catalyzes the formation of the immediate precursor of folic acid. It is implicated in resistance to sulfonamide.

Drugs by highest clinical status
Approved: Oritavancin (inhibitor); Faropenem (inhibitor); Doripenem (inhibitor); Daptomycin (binder); Sulfadiazine (inhibitor); Sulfamethizole (inhibitor); Silver sulfadiazine (binder); Polymyxin B Sulfate (binder); Sulfisoxazole (inhibitor); Cefozopran (inhibitor); Sulfapyridine (inhibitor); Sulfamerazine (inhibitor); Gramicidin D (binder); Colistin (binder); Sulfanilamide (modulator); Colistimethate (binder); Sulfamethoxazole (inhibitor); Sulfonamides (binder); Sulfacytine (inhibitor); Chlorhexidine (breaker); Sulfamethazine (inhibitor); Sulphadoxine (binder)
Withdrawn from market: Sulfametopyrazine (inhibitor)
Investigative: 6-Methylamino-5-Nitroisocytosine (inhibitor); 2-amino-8-methyl-7,8-dihydropteridin-4(3H)-one (inhibitor); Pteroic Acid (inhibitor); 2,6-diamino-5-nitrosopyrimidin-4(3H)-one (inhibitor); 2,6-diamino-5-nitropyrimidin-4(3H)-one (inhibitor); Ethylene diamine (inhibitor); Pterin-6-Yl-Methyl-Monophosphate (inhibitor); [Pterin-6-Yl Methanyl]-Phosphonophosphate (inhibitor); HKI-9924129 (inhibitor)
